Human papillomavirus type 131 E1 (gene: E1)
Homo sapiens, Enrichr library Virus-Host PPI P-HIPSTer 2020

Set type: human proteins that interact, or are predicted to interact, with a virus or viral protein
Resource: http://phipster.org/

Genes (27):
TRIM28, ELAVL1, SFN, SQSTM1, TERF1, RBL1, FN1, TK1, STAT3, RB1, ATM, YWHAE, VCP, YWHAZ, SRC, VCAM1, BRCA1, MDM2, YWHAB, YWHAQ, TERF2, YWHAG, NPM1, RBL2, TARS1,
GRB2, YWHAH
